# Regulation of actin cytoskeleton

Organism: Rattus norvegicus
Source: Wikipathways, Enrichment Map gene sets

Genes (122):
- Actb (actin, beta)
- Actg1 (actin, gamma 1)
- Actn1 (actinin, alpha 1)
- Apc (APC regulator of WNT signaling pathway)
- Arhgap35 (Rho GTPase activating protein 35)
- Arhgef1 (Rho guanine nucleotide exchange factor 1)
- Arhgef6 (Rac/Cdc42 guanine nucleotide exchange factor 6)
- Arhgef7 (Rho guanine nucleotide exchange factor 7)
- Arpc5 (actin related protein 2/3 complex, subunit 5)
- Baiap2 (BAR/IMD domain containing adaptor protein 2)
- Bcar1 (BCAR1 scaffold protein, Cas family member)
- Bdkrb1 (bradykinin receptor B1)
- Bdkrb2 (bradykinin receptor B2)
- Braf (B-Raf proto-oncogene, serine/threonine kinase)
- Cd14 (CD14 molecule)
- Cdc42 (cell division cycle 42)
- Cfl1 (cofilin 1)
- Cfl2 (cofilin 2)
- Chrm1 (cholinergic receptor, muscarinic 1)
- Chrm2 (cholinergic receptor, muscarinic 2)
- Chrm3 (cholinergic receptor, muscarinic 3)
- Chrm4 (cholinergic receptor, muscarinic 4)
- Chrm5 (cholinergic receptor, muscarinic 5)
- Crk (CRK proto-oncogene, adaptor protein)
- Cyfip2 (cytoplasmic FMR1 interacting protein 2)
- Egf (epidermal growth factor)
- Egfr (epidermal growth factor receptor)
- Enah (ENAH, actin regulator)
- Ezr (ezrin)
- F2 (coagulation factor II, thrombin)
- F2r (coagulation factor II (thrombin) receptor)
- Fgd1 (FYVE, RhoGEF and PH domain containing 1)
- Fgf1 (fibroblast growth factor 1)
- Fgf10 (fibroblast growth factor 10)
- Fgf11 (fibroblast growth factor 11)
- Fgf12 (fibroblast growth factor 12)
- Fgf13 (fibroblast growth factor 13)
- Fgf14 (fibroblast growth factor 14)
- Fgf16 (fibroblast growth factor 16)
- Fgf17 (fibroblast growth factor 17)
- Fgf18 (fibroblast growth factor 18)
- Fgf19 (fibroblast growth factor 19)
- Fgf2 (fibroblast growth factor 2)
- Fgf20 (fibroblast growth factor 20)
- Fgf23 (fibroblast growth factor 23)
- Fgf3 (fibroblast growth factor 3)
- Fgf4 (fibroblast growth factor 4)
- Fgf5 (fibroblast growth factor 5)
- Fgf6 (fibroblast growth factor 6)
- Fgf7 (fibroblast growth factor 7)
- Fgf8 (fibroblast growth factor 8)
- Fgf9 (fibroblast growth factor 9)
- Fgfr1 (Fibroblast growth factor receptor 1)
- Fgfr2 (fibroblast growth factor receptor 2)
- Fgfr3 (fibroblast growth factor receptor 3)
- Fgfr4 (fibroblast growth factor receptor 4)
- Git1 (GIT ArfGAP 1)
- Gna12 (G protein subunit alpha 12)
- Gna13 (G protein subunit alpha 13)
- Gng12 (G protein subunit gamma 12)
- Gsn (gelsolin)
- Ins1 (insulin 1)
- Ins2 (insulin 2)
- Iqgap1 (IQ motif containing GTPase activating protein 1)
- Itga1 (integrin subunit alpha 1)
- Limk1 (LIM domain kinase 1)
- Map2k1 (mitogen activated protein kinase kinase 1)
- Map2k2 (mitogen activated protein kinase kinase 2)
- Mapk1 (mitogen activated protein kinase 1)
- Mapk3 (mitogen activated protein kinase 3)
- Mapk4 (mitogen-activated protein kinase 4)
- Mos (MOS proto-oncogene, serine/threonine kinase)
- Myh10 (myosin heavy chain 10)
- Mylk (myosin light chain kinase)
- Nckap1 (NCK-associated protein 1)
- Nras (NRAS proto-oncogene, GTPase)
- Pak1 (p21 (RAC1) activated kinase 1)
- Pak2 (p21 (RAC1) activated kinase 2)
- Pak3 (p21 (RAC1) activated kinase 3)
- Pak4 (p21 (RAC1) activated kinase 4)
- Pak5 (p21 (RAC1) activated kinase 5)
- Pak6 (p21 (RAC1) activated kinase 6)
- Pdgfa (platelet derived growth factor subunit A)
- Pdgfb (platelet derived growth factor subunit B)
- Pdgfra (platelet derived growth factor receptor alpha)
- Pdgfrb (platelet derived growth factor receptor beta)
- Pfn1 (profilin 1)
- Pik3c2a (phosphatidylinositol-4-phosphate 3-kinase, catalytic subunit type 2 alpha)
- Pik3c2b (phosphatidylinositol-4-phosphate 3-kinase, catalytic subunit type 2 beta)
- Pik3c2g (phosphatidylinositol-4-phosphate 3-kinase, catalytic subunit type 2 gamma)
- Pik3c3 (phosphatidylinositol 3-kinase, catalytic subunit type 3)
- Pik3ca (phosphatidylinositol-4,5-bisphosphate 3-kinase, catalytic subunit alpha)
- Pik3cd (phosphatidylinositol-4,5-bisphosphate 3-kinase, catalytic subunit delta)
- Pik3cg (phosphatidylinositol-4,5-bisphosphate 3-kinase, catalytic subunit gamma)
- Pik3r1 (phosphoinositide-3-kinase regulatory subunit 1)
- Pik3r2 (phosphoinositide-3-kinase regulatory subunit 2)
- Pik3r3 (phosphoinositide-3-kinase regulatory subunit 3)
- Pik3r5 (phosphoinositide-3-kinase, regulatory subunit 5)
- Pip4k2a (phosphatidylinositol-5-phosphate 4-kinase type 2 alpha)
- Pip4k2b (phosphatidylinositol-5-phosphate 4-kinase type 2 beta)
- Pip5k1a (phosphatidylinositol-4-phosphate 5-kinase, type 1, alpha)
- Pip5k1b (phosphatidylinositol-4-phosphate 5-kinase type 1 beta)
- Pip5k1c (phosphatidylinositol-4-phosphate 5-kinase type 1 gamma)
- Ppp1r12a (protein phosphatase 1, regulatory subunit 12A)
- Ptk2 (protein tyrosine kinase 2)
- Pxn (paxillin)
- Rac1 (Rac family small GTPase 1)
- Rac2 (Rac family small GTPase 2)
- Raf1 (Raf-1 proto-oncogene, serine/threonine kinase)
- Rassf7 (Ras association domain family member 7)
- Rock2 (Rho-associated coiled-coil containing protein kinase 2)
- Rras (RAS related)
- Rras2 (RAS related 2)
- Slc9a1 (solute carrier family 9 member A1)
- Sos1 (SOS Ras/Rac guanine nucleotide exchange factor 1)
- Sos2 (SOS Ras/Rho guanine nucleotide exchange factor 2)
- Ssh1 (slingshot protein phosphatase 1)
- Ssh2 (slingshot protein phosphatase 2)
- Ssh3 (slingshot protein phosphatase 3)
- Vcl (vinculin)
- Wasf1 (WASP family member 1)
- Wasf2 (WASP family member 2)

Identifier: WP351
